# zidovudine

Organism: Homo sapiens
Source: DSigDB
Evidence: ChEMBL activity

Targets (5):
- CYP1A2 (cytochrome P450 family 1 subfamily A member 2)
- CYP2C9 (cytochrome P450 family 2 subfamily C member 9)
- CYP2C19 (cytochrome P450 family 2 subfamily C member 19)
- CYP3A4 (cytochrome P450 family 3 subfamily A member 4)
- CYP2D6 (cytochrome P450 family 2 subfamily D member 6 (gene/pseudogene))
